# CDP-diacylglycerol biosynthetic process

Organism: Schizosaccharomyces pombe
Source: Gene Ontology annotations
Aspect: biological process
Evidence codes: EXP inferred from experiment; IBA biological aspect of ancestor; IDA direct assay; IEA electronic annotation

The chemical reactions and pathways resulting in the formation of CDP-diacylglycerol, CDP-1,2-diacylglycerol, a substance composed of diacylglycerol in glycosidic linkage with cytidine diphosphate.

Genes annotated directly (4):
- bbl1 (phosphatidate cytidylyltransferase): involved in, EXP PMID:1324908; IDA PMID:25318672; IBA; IEA
- pgs1 (CDP-diacylglycerol--glycerol-3-phosphate 3-phosphatidyltransferase): involved in, EXP PMID:1324908
- pps1 (CDP-diacylglycerol-serine O-phosphatidyltransferase Pps1): involved in, EXP PMID:1324908
- tam41 (putative protein Tam41): involved in, IDA PMID:31178220; IBA; IEA

Identifier: GO:0016024
Synonyms: CDP-diacylglycerol anabolism; CDP-diacylglycerol biosynthesis; CDP-diacylglycerol formation; CDP-diacylglycerol synthesis
Parent terms: is a CDP-diacylglycerol metabolic process; is a glycerophospholipid biosynthetic process
